Organism: Mus musculus
Source: miEAA, miRTarBase mature

microRNAs (5):
mmu-let-7b-5p, mmu-miR-758-3p, mmu-miR-374b-5p, mmu-miR-297a-5p, mmu-miR-361-5p

microRNA set: Eea1
